microRNA set: long-term synaptic potentiation (GO:0060291)
Species: Rattus norvegicus
Database: miEAA, GO Annotations indirect mature

microRNAs (14):
- rno-miR-26a-5p
- rno-miR-21-3p
- rno-miR-290
- rno-miR-26b-5p
- rno-miR-132-3p
- rno-miR-139-5p
- rno-miR-144-3p
- rno-miR-29a-3p
- rno-miR-146a-5p
- rno-miR-21-5p
- rno-miR-351-5p
- rno-miR-216a-5p
- rno-miR-212-3p
- rno-miR-128-3p
